# wing sensillum

Organism: Drosophila melanogaster
Source: Alliance of Genome Resources curated wild-type expression

Any sensillum (FBbt:00007152) that is part of some wing (FBbt:00004729).

Genes expressed here (6):
- ATP7 (ATP7): (adult stage, in situ reporter) PMID:18321764
- CheB38c (Chemosensory protein B 38c): (adult stage, in situ reporter) PMID:18952610
- Desi (Desiccate): (adult stage, in situ reporter)
- dsx (doublesex): (adult stage, in situ reporter) PMID:24991959
- nan (nanchung): (adult stage, in situ reporter) PMID:19874792
- sc (scute): (third instar larval stage, in situ reporter) PMID:7649474

Further genes annotated to more specific terms (15):
sens ppk23 Poxn js rho neur smid Tmc Gr22e Gr28b Ten-m dpr1 E(spl)mgamma-HLH ppk25 ppk29

Identifier: FBbt:00004323
Parent terms: is a adult mesothoracic sensillum; part of wing
Child terms with annotated genes: wing margin bristle (11); wing campaniform sensillum (5)
